GTP cyclohydrolase I regulator activity
Danio rerio, Gene Ontology annotations

Binds to and modulates the activity of GTP cyclohydrolase I. GTP cyclohydrolase I activity catalyzes the reaction: GTP + 2 H2O = formate + 2-amino-4-hydroxy-6-(erythro-1,2,3-trihydroxypropyl)-dihydropteridine triphosphate.

Identifier: GO:0060308
Parent terms: is a enzyme regulator activity
Aspect: molecular function
Evidence codes: IBA biological aspect of ancestor

Genes annotated directly (1):
- gchfr (GTP cyclohydrolase I feedback regulator): enables, IBA
